Organism: Gallus gallus
Source: miRDB v6.0
Method: targets predicted by MirTarget, scored from 50 to 100; a score above 80 is most likely real

Predicted targets, score 80 to 90 (67):
- PM20D2 (peptidase M20 domain containing 2)
- TMEM59 (transmembrane protein 59)
- CDCA2 (cell division cycle associated 2)
- PTPN3 (protein tyrosine phosphatase, non-receptor type 3)
- ZNF367 (zinc finger protein 367)
- GNAZ (G protein subunit alpha z)
- C12orf75 (chromosome 12 open reading frame 75)
- NDFIP1 (Nedd4 family interacting protein 1)
- PLEKHJ1 (pleckstrin homology domain containing J1)
- AP1S3 (adaptor related protein complex 1 sigma 3 subunit)
- MVB12B (multivesicular body subunit 12B)
- CCT2 (chaperonin containing TCP1 subunit 2)
- LRRC34 (leucine rich repeat containing 34)
- HIVEP1 (human immunodeficiency virus type I enhancer binding protein 1)
- UBE2D2 (ubiquitin conjugating enzyme E2 D2)
- PCF11 (PCF11 cleavage and polyadenylation factor subunit)
- ADAM9 (ADAM metallopeptidase domain 9)
- MRPL17 (mitochondrial ribosomal protein L17)
- PTPRR (protein tyrosine phosphatase, receptor type R)
- SLC30A4 (solute carrier family 30 member 4)
- GIT2 (GIT ArfGAP 2)
- AMD1 (adenosylmethionine decarboxylase 1)
- LRPAP1 (LDL receptor related protein associated protein 1)
- STAG1 (stromal antigen 1)
- HHIP (hedgehog interacting protein)
- BLOC1S6 (biogenesis of lysosomal organelles complex 1 subunit 6)
- NGLY1 (N-glycanase 1)
- CDK8 (cyclin dependent kinase 8)
- DGKB (diacylglycerol kinase beta)
- TASP1 (taspase 1)
- ZMAT3 (zinc finger matrin-type 3)
- NDFIP2 (Nedd4 family interacting protein 2)
- PPP1R17 (protein phosphatase 1 regulatory subunit 17)
- GPR149 (G protein-coupled receptor 149)
- GPD1L (glycerol-3-phosphate dehydrogenase 1 like)
- NUFIP1 (NUFIP1, FMR1 interacting protein 1)
- PCDH7 (protocadherin 7)
- SLC38A1 (solute carrier family 38 member 1)
- AEN (apoptosis enhancing nuclease)
- TMPRSS15 (transmembrane serine protease 15)
- GRIN2A (glutamate ionotropic receptor NMDA type subunit 2A)
- IMPG1 (interphotoreceptor matrix proteoglycan 1)
- STC1 (stanniocalcin 1)
- ZNF521 (zinc finger protein 521)
- HESX1 (HESX homeobox 1)
- LRRC8D (leucine rich repeat containing 8 family member D)
- LAPTM4B (lysosomal protein transmembrane 4 beta)
- AKAP9 (A-kinase anchoring protein 9)
- CMC1 (C-X9-C motif containing 1)
- TTC7B (tetratricopeptide repeat domain 7B)
- SENP6 (SUMO1/sentrin specific peptidase 6)
- GPR12 (G protein-coupled receptor 12)
- TSHZ1 (teashirt zinc finger homeobox 1)
- RAB10L (Ras-related protein Rab-10-like)
- MINDY3 (MINDY lysine 48 deubiquitinase 3)
- ARHGAP26 (Rho GTPase activating protein 26)
- XKR6 (XK related 6)
- EPB41L4B (erythrocyte membrane protein band 4.1 like 4B)
- RNF219 (ring finger protein 219)
- SAXO2 (stabilizer of axonemal microtubules 2)
- TNIK (TRAF2 and NCK interacting kinase)
- LONP2 (lon peptidase 2, peroxisomal)
- SLC10A2 (solute carrier family 10 member 2)
- CBLL1 (Cbl proto-oncogene like 1)
- ASZ1 (ankyrin repeat, SAM and basic leucine zipper domain containing 1)
- MTMR10 (myotubularin related protein 10)
- FAM198B (family with sequence similarity 198 member B)

Predicted targets, score 90 to 100 (13):
ARL13B, CCSER1, CIAO2B, DRAXIN, INO80D, MED12, NAALADL2, NT5DC3, RAP1B, SIK1, SLC37A4, SP4, VRTN

Transcript models since retired from RefSeq, score 80 or more (45):
XM_004939343 XM_004939804 XM_004942641 XM_015275133 XM_015275134 XM_015275135 XM_015275136 XM_015275137 XM_015275138 XM_015275139 XM_015275348 XM_015275351 XM_015275439 XM_015275979 XM_015276902 XM_015276904 XM_015276905 XM_015279390 XM_015279393 XM_015281308 XM_015281876 XM_015281877 XM_015281879 XM_015282345 XM_015282610
XM_015282905 XM_015283493 XM_015283494 XM_015283496 XM_015283498 XM_015283503 XM_015284672 XM_015284755 XM_015286163 XM_015288398 XM_015288827 XM_015291646 XM_015291648 XM_015291716 XM_015293052 XM_015293053 XM_015293054 XM_015294281 XM_419826 XM_422352

microRNA: gga-miR-15b-3p
